GO term: aldehyde-lyase activity
Species: Rattus norvegicus
Database: Gene Ontology annotations
Description: Catalysis of the cleavage of a C-C bond in a molecule containing a hydroxyl group and a carbonyl group to form two smaller molecules, each being an aldehyde or a ketone.
Identifier: GO:0016832
Parent terms: is a carbon-carbon lyase activity
Child terms with annotated genes: deoxyribose-phosphate aldolase activity (1); fructose-bisphosphate aldolase activity (4); threonine aldolase activity (2); sphinganine-1-phosphate aldolase activity (1); fructose-1-phosphate aldolase activity (1); fructose 6-phosphate aldolase activity (1); 2-hydroxyacyl-CoA lyase activity (1); hydroxytrimethyllysine aldolase activity (2)
Aspect: molecular function
Evidence codes: ISO sequence orthology

Genes annotated directly (1):
- Shmt1 (serine hydroxymethyltransferase 1): enables, ISO

Further genes annotated to more specific terms (9):
- Aldoa (aldolase, fructose-bisphosphate A)
- Aldoart2 (aldolase 1 A, retrogene 2)
- Aldob (aldolase, fructose-bisphosphate B)
- Aldoc (aldolase, fructose-bisphosphate C)
- Dcph1 (damage control phosphatase 1)
- Dera (deoxyribose-phosphate aldolase)
- Hacl1 (2-hydroxyacyl-CoA lyase 1)
- Sgpl1 (sphingosine-1-phosphate lyase 1)
- Shmt2 (serine hydroxymethyltransferase 2)
